Organism: Caenorhabditis elegans
Source: WormEnrichr library Anatomic Associations WormBase 2018
Set type: genes associated with an anatomical structure

Genes (9):
pag-3, cho-1, unc-6, unc-17, bnc-1, del-1, ace-2, cfi-1, dbl-1

Gene set: VA9(WBbt:0004651)
